Relations of Homo sapiens CDKN2B in curated interaction databases, through Pathway Commons

CDKN2B interacts with AK2 (BioGRID) [PMID 24981860]; AKT1 (BioGRID) [PMID 28205554]; APP (BioGRID) [PMID 21832049]; ARAF (BioGRID) [PMID 28205554]; ARNT (BioGRID) [PMID 28205554]; ARPC3 (IntAct/BioGRID/HPRD) [PMID 16169070]; ATP6V1H (IntAct/BioGRID) [PMID 32296183]; BECN1 (BioGRID) [PMID 28205554]; CBLC (BioGRID) [PMID 28205554]; CCDC33 (BioGRID) [PMID 25416956]; CCDC90B (IntAct/BioGRID/HPRD) [PMID 16169070]; CCNC (IntAct/BioGRID) [PMID 32296183]; CCND2 (BioGRID) [PMID 28205554]; CCNE1 (BioGRID) [PMID 28205554]; CD44 (BioGRID) [PMID 28205554]; CDC37 (BioGRID) [PMID 24981860]; CDK17 (IntAct/BioGRID) [PMID 32296183]; CDK4 (IntAct/BioGRID/HPRD) [PMID 9111314, 10022865, 10688190, 16169070, 16189514, 19447967 and 13 more]; CDK6 (IntAct/BioGRID) [PMID 10022865, 23602568, 25416956, 26186194, 26578655, 28205554 and 4 more]; CDK8 (HPRD) [PMID 12007796]; CDKN2A (BioGRID) [PMID 24981860, 28205554]; CDKN2C (BioGRID) [PMID 24981860, 28205554]; CDKN2D (BioGRID) [PMID 24981860]; CEP126 (IntAct/BioGRID/HPRD) [PMID 16169070]; CNKSR3 (IntAct/BioGRID) [PMID 32296183].
CDKN2B interacts with ELP1 (IntAct/BioGRID/HPRD) [PMID 16169070]; EP300 (BioGRID) [PMID 30110629]; EPHA2 (BioGRID) [PMID 28205554]; ERBB2 (BioGRID) [PMID 28205554]; FGFR4 (BioGRID) [PMID 28205554]; FZR1 (BioGRID) [PMID 28205554]; GLIS2 (BioGRID) [PMID 28205554]; GRM1 (BioGRID) [PMID 28205554]; HGF (BioGRID) [PMID 28205554]; HIF1A (BioGRID) [PMID 28205554]; IGF1R (BioGRID) [PMID 28205554]; INCA1 (IntAct/BioGRID) [PMID 32296183]; ISL1 (IntAct/BioGRID) [PMID 21988832]; KAT2A (BioGRID) [PMID 28205554]; KDELR2 (BioGRID) [PMID 28205554]; LATS2 (BioGRID) [PMID 28205554]; MAGEA11 (IntAct/BioGRID/HPRD) [PMID 16189514, 32296183]; MAP2K3 (BioGRID) [PMID 28205554]; MAP2K5 (BioGRID) [PMID 28205554]; MAP2K6 (BioGRID) [PMID 28205554]; MAPK1 (BioGRID) [PMID 24981860]; MDM2 (IntAct) [PMID 17373842]; MDM4 (BioGRID) [PMID 28205554]; MET (BioGRID) [PMID 28205554]; MYC (BioGRID) [PMID 28205554].
CDKN2B interacts with NF2 (BioGRID) [PMID 28205554]; NIF3L1 (IntAct/BioGRID) [PMID 25416956]; PDGFRA (BioGRID) [PMID 28205554]; PIAS2 (IntAct/BioGRID) [PMID 25241761]; PICK1 (IntAct/BioGRID) [PMID 32296183]; PYCR3 (IntAct/BioGRID) [PMID 23718855, 32296183]; RAF1 (BioGRID) [PMID 28205554]; RASSF1 (BioGRID) [PMID 28205554]; RNF20 (BioGRID) [PMID 23718855]; RTL8C (IntAct/BioGRID) [PMID 32296183]; RUSC1 (IntAct/BioGRID) [PMID 32296183]; SPG21 (IntAct/BioGRID) [PMID 32296183]; STK11 (BioGRID) [PMID 28205554]; TEAD2 (BioGRID) [PMID 28205554]; TERT (BioGRID) [PMID 28205554]; TGFB1I1 (IntAct/BioGRID) [PMID 21988832]; TNFRSF1A (BioGRID) [PMID 28205554]; TP53 (BioGRID) [PMID 28205554]; TRAF1 (IntAct/BioGRID) [PMID 25416956, 32296183]; TSC1 (BioGRID) [PMID 28205554]; TTYH2 (BioGRID) [PMID 28205554]; ZBTB17 (HPRD) [PMID 11283613]; ZRANB1 (BioGRID) [PMID 35944360].